# ARRDC4

Organism: Homo sapiens
Source: Harmonizome dataset Pathway Commons Protein-Protein Interactions
Set type: interacting protein
Association: protein-protein associations from low-throughput or high-throughput protein-protein interaction data
Measurement: association by data aggregation

arrestin domain containing 4.  (NCBI Entrez Gene Database, 91947)

Genes (10):
ARRB1, ARRB2, AVPR2, CLTC, HGS, ITCH, NEDD4, NEDD4L, UBC, WWP2

Link: http://www.ncbi.nlm.nih.gov/gene/91947
